Disease: spermatogenic failure 44
Species: Danio rerio
Database: Alliance of Genome Resources disease annotations
Description: A spermatogenic failure characterized by high prevalence of acephalic sperm and reduced progressive motility of sperm that has material basis in homozygous or compound heterozygous mutation in the CEP112 gene on chromosome 17q24.1.
Identifier: DOID:0112109
Synonyms: SPGF44
Parent terms: is a autosomal recessive disease; is a spermatogenic failure
Evidence codes: IEA electronic annotation

Associated genes (1):
- cep112 (centrosomal protein 112): implicated via orthology, IEA based on CEP112 (Hsa)
